GO term: positive regulation of RNA export from nucleus
Species: Sus scrofa
Database: Gene Ontology annotations
Description: Any process that activates or increases the frequency, rate or extent of directed movement of RNA from the nucleus into the cytoplasm.
Identifier: GO:0046833
Synonyms: positive regulation of RNA export from cell nucleus; positive regulation of RNA export out of nucleus; positive regulation of RNA transport from nucleus to cytoplasm; positive regulation of RNA-nucleus export; up regulation of RNA export from nucleus; up-regulation of RNA export from nucleus
Parent terms: is a positive regulation of nucleobase-containing compound transport; is a positive regulation of nucleocytoplasmic transport; is a regulation of RNA export from nucleus
Regulates: positively regulates RNA export from nucleus
Aspect: biological process
Evidence codes: IEA electronic annotation

Genes annotated directly (2):
- NRDE2 (NRDE-2, necessary for RNA interference, domain containing): involved in, IEA
- DHX9 (DExH-box helicase 9): involved in, IEA
